OAZ1 (Saccharomyces cerevisiae): relations recorded in curated interaction databases

OAZ1 interacts with CCR4 (BioGRID) [PMID 29158339].